# Spondylitis

Organism: Homo sapiens
Source: DisGeNET, all sources
Class: Disease or Syndrome

Score below 0.1, mostly text-mined (20):
- HLA-B (major histocompatibility complex, class I, B)
- TNF (tumor necrosis factor)
- SMUG1 (single-strand-selective monofunctional uracil-DNA glycosylase 1)
- ACAN (aggrecan)
- HLA-C (major histocompatibility complex, class I, C)
- ALB (albumin)
- CD6 (CD6 molecule)
- CDA (cytidine deaminase)
- VCAN (versican)
- IFNG (interferon gamma)
- IL1RN (interleukin 1 receptor antagonist)
- IL4 (interleukin 4)
- IL6 (interleukin 6)
- NPPA (natriuretic peptide A)
- NINL (ninein like)
- SOST (sclerostin)
- DBA2 (Diamond-Blackfan anemia 2)
- IL23R (interleukin 23 receptor)
- LINC01193 (long independently transcribed non-coding RNA 1193)
- MICA (MHC class I polypeptide-related sequence A)

UMLS: C0038012
